microRNA set: GORAB
Species: Homo sapiens
Database: miEAA, miRTarBase mature

microRNAs (8):
hsa-miR-224-5p, hsa-miR-4659a-3p, hsa-miR-4659b-3p, hsa-miR-4703-3p, hsa-miR-501-5p, hsa-miR-6875-3p, hsa-miR-7852-3p, hsa-miR-7856-5p
